Organism: Drosophila melanogaster
Source: Alliance of Genome Resources curated wild-type expression

Genes expressed here (21):
- esn (espinas): (embryonic stage 11, immunohistochemistry) PMID:21937715; (embryonic stage 11, RNA in situ) PMID:21937715
- sens (senseless): (embryonic stage 14, immunohistochemistry) PMID:22438572; (late extended germ band stage, RNA in situ) PMID:16122429; 15 more
- temp (tempura): (prepupal stage P4, in situ reporter) PMID:24492843
- dila (dilatory): (embryonic stage 13, RNA in situ) PMID:21283833; (embryonic stage 14, RNA in situ) PMID:21283833; 2 more
- sv (shaven): (embryonic stage 15, immunohistochemistry) PMID:22438572; (late extended germ band stage, immunohistochemistry) PMID:22438572; 5 more
- rempA (reduced mechanoreceptor potential A): (embryonic stage 15, RNA in situ) PMID:22698283
- pon (partner of numb): (prepupal stage, immunohistochemistry) PMID:9790529
- Dr (Drop): (embryonic stage 11, northern) PMID:8887329; (embryonic stage 12, northern) PMID:8887329; 1 more
- CG3769 (uncharacterized protein): (embryonic stage 15, RNA in situ) PMID:22698283
- mir-263b (mir-263b stem loop): (embryonic stage 8, RNA in situ) PMID:16330759; (embryonic stage 10, RNA in situ) PMID:16330759; 3 more
- insv (insensitive): (pupal stage P5, immunohistochemistry) PMID:21765394
- sca (scabrous): (P-stage, in situ reporter) PMID:15916953; (larval stage, in situ reporter); 1 more
- ato (atonal): (pupal stage P6, in situ reporter) PMID:14706701; (embryonic stage 11, in situ reporter) PMID:10774724
- sc (scute): (third instar larval stage, in situ reporter) PMID:9753676
- IFT46 (Intraflagellar transport 46): (embryonic stage 15, RNA in situ) PMID:22698283
- numb (numb): (adult stage, immunohistochemistry) PMID:8313469
- cato (cousin of atonal): (embryonic stage 13, RNA in situ) PMID:10772796; (embryonic stage 11, RNA in situ) PMID:10772796; 1 more
- neur (neuralized): (pupal stage, in situ reporter) PMID:11146626
- Brd (Bearded): (third instar larval stage, northern) PMID:9374401
- btv (beethoven): (embryonic stage 15, RNA in situ) PMID:22698283
- Rfx (Rfx): (embryonic stage 14, immunohistochemistry) PMID:11335126; (embryonic stage 11, immunohistochemistry) PMID:11335126; 3 more

Further genes annotated to more specific terms (6):
nerfin-1 ham mir-279 svp pros Su(H)

Structure: external sensory organ precursor cell
Precursor cell that gives rise to at least one cell of an external sensory organ.
Identifier: FBbt:00005164
Parent terms: is a peripheral sensory precursor cell
Child terms with annotated genes: external sensory organ precursor cell I (3); external sensory organ precursor cell IIa (4); external sensory organ precursor cell IIb (9); external sensory organ precursor cell IIIb (4); external sensory organ precursor cell IIc (2)
